Set: Anisomycin
Species: Homo sapiens
Database: Harmonizome dataset CTD Gene-Chemical Interactions
Description: An antibiotic isolated from various Streptomyces species. It interferes with protein and DNA synthesis by inhibiting peptidyl transferase or the 80S ribosome system. (Chemical Entities of Biological Interest Ontology, CHEBI_338412)
Link: http://ctdbase.org/detail.go?type=chem&acc=D000841
Set type: chemical
Association: gene-chemical associations by manual literature curation
Measurement: association by literature curation

Genes (38):
AGO2, AHR, ATF1, ATF2, BID, CASP3, CASP6, CASP8, CASP9, CAV1, CCL2, CCL4, CCL5, CREB1, CXCL8, EIF4E, ELK1, FAS, HSPA5, IGF1, IL1B, IL6R, JUN, MAP3K20, MAPK1,
MAPK10, MAPK14, MAPK3, MAPK8, MAPK9, MAPKAPK2, MKNK1, NOD2, NR1I3, RET, RXRA, SRF, VEGFA
